# Spermatogonium

Organism: Homo sapiens
Source: Enrichr library Jensen TISSUES
Set type: genes or proteins expressed in a tissue or cell type
Resource: http://tissues.jensenlab.org/

Genes (16):
BCL6B, UTF1, ETV5, NEUROG3, THY1, ITGA6, GFRA1, ID4, ADGRA3, UCHL1, AMH, GDNF, ZBTB16, UTP14A, FGFR3, FSHR
